Organism: Canis lupus familiaris
Source: Gene Ontology annotations
Aspect: molecular function
Evidence codes: IEA electronic annotation

Genes annotated directly (1):
- IL1RN: enables, IEA

GO term: interleukin-1 receptor antagonist activity
Blocks the binding of interleukin-1 to the interleukin-1 receptor complex.
Identifier: GO:0005152
Synonyms: IL-1ra
Parent terms: is a cytokine receptor binding; is a interleukin-1 binding; is a receptor antagonist activity
Child terms with annotated genes: interleukin-1 type I receptor antagonist activity (1); interleukin-1 type II receptor antagonist activity (1)
